Organism: Homo sapiens
Source: Harmonizome dataset GDSC Cell Line Gene Expression Profiles
Set type: cell line
Association: gene-cell line associations by differential expression of gene across cell lines
Measurement: gene expression by microarray

High expression (190):
PTGS1, ARAP1, KRT6B, RAD23A, BAD, ESRRA, NLRX1, GPR137, MED27, CLPB, IRF9, TRAFD1, STX10, TP63, AK1, RABGGTA, LY6D, KLF7, CLTB, KRT75, WDR47, PRICKLE3, DUOX2, EFHD2, TRPV1,
RXRA, WNT4, OASL, SCO2, TREM2, RAB6A, TECPR2, IL1RN, DUSP10, KRT14, KRT5, IPPK, DUSP7, FAT2, JAG2, MMP28, PSMD9, PC, CALML3, KRT9, KRT31, GBP1, BICD2, ABCC5, PAAF1,
PTHLH, GNAI3, SLC7A8, SLC15A3, JUNB, PRRG4, HMGCL, F3, P2RY2, KRT17, STARD5, IGFBP6, INPPL1, LGALS7, SEMA3F, CKAP4, P2RY6, CORO2A, DLG5, IER2, CBLC, PORCN, ALOX12, TBC1D2, ARHGEF4,
PTBP3, MAN1B1, NRG1, CELSR2, SOX15, PLCB3, DUOX1, KRT16, PLEKHG3, EPPK1, MAP3K4, SLC52A1, NDRG1, TNFSF10, SPSB1, GPC1, ARTN, SLC25A28, AQP3, ETV7, FBXO2, THSD4, GJB3, PLEKHM2, PLCH2,
CD68, GJB5, PPFIA1, CHPF, BDKRB1, ADH5, STN1, DOCK6, IRX4, KIAA0513, FOLR3, FADD, LY6E, SDC1, ZC3H3, ATP1B3, MMP13, SHANK2, MED18, MMP14, PDLIM4, DLK2, RNF121, ZNF408, APOL1,
SLC16A1, PDPN, GM2A, CDC25B, H1-6, DGKA, AQP8, TRIM29, CASQ2, OLFML2A, THBD, ZC3H12A, EHBP1L1, BAG3, IFIT3, BNC1, BRF2, TNK1, TGM1, PKP3, INPP1, EXT1, HCAR3, ADAMTS13, IPO13,
CAPN1, MINK1, IL3, FOXE1, RASIP1, YWHAZ, SLC7A1, HES2, UBAC1, MAPKBP1, MRPL48, SERPINB3, HSPB1, CXCL11, CDC42EP4, MICALL1, YIF1A, FZD10, TRPV4, VAMP3, TLX1, ARHGEF16, FPGS, CEP170B, GPR153,
KLK8, EPHB2, PI4K2A, FSCN1, CBR1, PKP1, MMRN2, CLSTN1, CDA, SOWAHC, ANXA11, SLC31A2, BAIAP2, RAB14, KRT13

Low expression (181):
FRG1, DMTF1, IP6K2, HS2ST1, CACNA1I, NARS2, ASH1L, PMPCB, KLRG1, SLC17A2, ERCC6, STK4, GET1, KCNJ5, TRAPPC10, FUBP1, SCAMP5, MRPL19, PIGQ, PPM1D, E2F5, SP4, WDR19, MAK16, PIAS2,
DDX46, PWP2, SNAPC3, CCDC47, DNAJA1, RPA4, HAMP, NPY6RP, PPIP5K2, THAP12, AGTR1, MKKS, SSBP1, ETNK1, SSB, GRK3, MKRN2, PTPRD, EEF1B2, ZCCHC4, EPB41L5, TMEM126B, PCM1, ST13, NCOA1,
AVL9, PCMTD2, UFC1, TAF9, TMEM135, RPF1, PIGH, USP33, SPAST, PHTF2, UTP3, PAPPA2, SELENOF, LRRC15, UBXN8, SRSF1, CABP1, ZZZ3, DTX2P1-UPK3BP1-PMS2P11, NGLY1, RRP15, SRSF11, HSPA13, NDUFC2, GCC2,
TBL1XR1, ZNF3, MCM3AP, APPBP2, LRPPRC, KRIT1, TIA1, TDRKH, XPO7, CASQ1, SIGLEC15, PHF7, ATF2, FBXO22, ZKSCAN5, TYW1, HTR1F, CHM, BET1, GABPB2, CD226, NTNG1, RBBP4, USPL1, PREX2,
F9, PREPL, TUT4, MPHOSPH10, IPCEF1, CCNK, F13A1, ZNF767P, CCNI, ZNF214, AP4M1, CHD1, CEBPZ, SPCS2, PDAP1, GTF2A1, SLC30A9, PEX1, BCLAF1, NRDC, ZSWIM1, USP24, TUBGCP3, RCHY1, CD248,
NAA15, TTLL3, TTC27, ALG8, NFATC4, LRRC40, RABGEF1, CCDC90B, PTCD2, PDGFRL, MDM2, ECH1, HERC4, TRRAP, COX11, METTL16, MGC12488, BCAP29, NUDT2, MACO1, CRYGD, TOMM20, ZNF394, DHX9, SLBP,
G3BP2, RHAG, SEMA6B, EIF1B, MAGEB4, BCKDHB, PRP4K, FIG4, HTR1E, HOXA6, PDE1C, MX1, ESM1, FAM50A, CUL3, NKTR, DLD, LMO1, CLK1, TPRKB, UBA2, CHORDC1, PNN, PAIP1, TNFSF11,
GUSB, RUFY3, MIA, ACSBG1, SLC19A3, CAPN7

Gene set: SCC-25
Human squamous cell carcinoma cell line; established from the biopsy of a squamous cell carcinoma of the tongue of a 70-year-old man. (BRENDA Tissue and Enzyme Source Ontology, BTO_0003774)
